Organism: Mus musculus
Source: DoRothEA, low-confidence levels D and E
Confidence scale: A (highest, curated) to E (lowest, predicted from motifs or co-expression)

Confidence E, positive mode of regulation (171):
Zfp456 Pcmtd2 Rbm33 Abcc10 Fut10 Mettl4 Fan1 Lrch3 Zfp595 Kansl1 1700016H13Rik Dip2a Eya3 Sycp3 Klhl28 Polg2 Polh Tet2 Tcp11l2 Dmtf1 Zbtb37 Zfp738 Dmtf1l Zfp58 Ptar1
Zfp429 Zfp462 Cep250 Epcip Spice1 Zfp169 Sanbr Cep295 Atxn3 Atm Tut4 Hypk Ptgr3 Ptpn4 Spg11 Ercc6 Fbxo3 Atf7ip Tmem260 Tbc1d8b Brca1 Orc4 Rbl1 Zbtb8b Brwd1
Slc60a2c Cept1 Sirt5 Anapc1 Ints8 Eri2 Dnaaf9 Phka2 Gabpb2 Lhx4 Atf7 Tnrc6b Epm2aip1 Zfp85 Helb Fam111a Slc23a3 Kif3a Dusp18 Rbm12b2 Srgap3 1700013H16Rik Zfp874a Zfy1 Zfp457
Mphosph9 Slc12a6 Zfy2 Chd6 Heatr5b Slx Cep290 Zmym1 Rbm41 Zfp708 Zfp78 Apaf1 Trp53bp1 Zfp455 Zfp953 Zbtb25 Abcc5 Prox2 Ago3 Cep192 Phc3 Sly Nsun6 Ralgapa1 Kif27
Cdk13 Slc35d1 Snrnp48 Zfp273 Zfp791 Vps8 Kyat1 Tbck Ofd1 Synj2bp Zfp397 Mbtd1 Zfp874b Zfp318 Cfap44 Fbxl20 Zfp87 Cbfa2t2 Ube3b H4f16 Obscn Trmt13 Kansl1l Pogz Mipol1
Zfp605 Synrg Resf1 Hectd4 Gpatch2l Ophn1 Baz2b Mettl25b Casp8ap2 Ganc Ubn2 Nhlrc2 S100pbp Zkscan1 Rsl1 Slc60a2b Tasor 3830403N18Rik Zfp518a Tab3 Hycc2 Relch Intu Prr14l Zfp72
Gpbp1l1 Map3k4 Tmem94 Zfp493 Rbm12b1 Rpap2 Frrs1 0610030E20Rik Arhgap12 Xlr Git2 1700040F15Rik Mcm9 Xpnpep3 Pus7l Lrig2 Traf6 Trip11 Tmem212 Slc60a2a Slxl1

Transcription factor: Zfp420 (zinc finger protein 420)
